Gene list: regulation of adenylate cyclase activity
Species: Homo sapiens
Database: Harmonizome dataset GO Biological Process Annotations 2023
Description: Any process that modulates the frequency, rate or extent of adenylate cyclase activity. (Gene Ontology, GO_0045761)
Link: http://amigo.geneontology.org/amigo/term/GO_0045761
Set type: biological process
Association: gene-biological process associations from curated gene annotations
Measurement: association by literature curation

Genes (18):
CACNA1C, ADGRV1, LTB4R2, GABBR2, GRM2, STIM1, CACNA1D, CRHR1, PALM, DRD5, GNAI2, GNAI3, NF1, EDNRB, ORAI1, AKAP5, GRM3, CCR2
